Organism: Macaca mulatta
Source: Gene Ontology annotations
Aspect: molecular function
Evidence codes: IBA biological aspect of ancestor; IEA electronic annotation

Genes annotated directly (3):
- ACYP1: enables, IEA
- ACYP2: enables, IBA; IEA
- LOC697471 (acylphosphatase-1): enables, IBA; IEA

GO term: acylphosphatase activity
Catalysis of the reaction: an acyl phosphate + H2O = a carboxylate + phosphate.
Identifier: GO:0003998
Parent terms: is a pyrophosphatase activity
